Organism: Danio rerio
Source: Gene Ontology annotations
Aspect: molecular function
Evidence codes: IBA biological aspect of ancestor; IDA direct assay; IEA electronic annotation

Genes annotated directly (1):
- adprm: enables, IDA PMID:22848751; IEA; IBA

GO term: CDP-glycerol diphosphatase activity
Catalysis of the reaction: CDP-glycerol + H2O = sn-glycerol 3-phosphate + CMP + 2 H+.
Identifier: GO:0047734
Synonyms: CDP-glycerol pyrophosphatase activity
Parent terms: is a pyrophosphatase activity
